Organism: Mus musculus
Source: Rat Genome Database disease ontology annotations
Evidence codes: IAGP association of genotype and phenotype; ISO sequence orthology

Genes annotated directly (8):
- Clcnkb (chloride channel, voltage-sensitive Kb): ISO PMID:11102542
- Hnrnph2 (heterogeneous nuclear ribonucleoprotein H2): ISO from ClinVar PMID:25741868
- Mypn (myopalladin): ISO from ClinVar PMID:25741868
- Slc12a3 (solute carrier family 12, member 3): IAGP from MouseDO; ISO from OMIM; ISO from ClinVar PMID:10516289; 2 more
- Snord118 (small nucleolar RNA, C/D box 118): ISO from ClinVar PMID:25741868
- Stk39 (serine/threonine kinase 39): IAGP from MouseDO
- Tmem107 (transmembrane protein 107): ISO from ClinVar PMID:25741868
- Wnk4 (WNK lysine deficient protein kinase 4): IAGP from MouseDO

Disease: Gitelman syndrome
A renal tubular transport disease that is has material basis in mutations in genes that produce proteins involved in the kidneys' reabsorption of salt (sodium chloride or NaCl) from urine back into the bloodstream, thus impairing the kidneys' ability to reabsorb salt, leading to the loss of excess salt in the urine (salt wasting).
Identifier: DOID:0050450
Synonyms: familial hypokalemia hypomagnesemia; Gitelman's syndrome; GTLMNS; potassium and magnesium depletion; primary renotubular, hypokalemia-hypomagnesemia with hypocalciuria; SLC12A3-related condition
Parent terms: is a autosomal recessive disease; is a syndrome; is a renal tubular transport disease
